Organism: Homo sapiens
Source: Gene Ontology annotations
Aspect: biological process
Further genes annotated only to more specific terms: 313
Evidence codes: IBA biological aspect of ancestor; IDA direct assay; IEA electronic annotation; ISS sequence or structural similarity; NAS non-traceable author statement

Genes annotated directly (9):
- PCSK6 (proprotein convertase subtilisin/kexin type 6): involved in, IDA PMID:8218226
- OGA (O-GlcNAcase): involved in, IBA
- GAL3ST4 (galactose-3-O-sulfotransferase 4): involved in, NAS PMID:11333265
- ST6GALNAC6 (ST6 N-acetylgalactosaminide alpha-2,6-sialyltransferase 6): involved in, IDA PMID:17123352
- ST8SIA3 (ST8 alpha-N-acetyl-neuraminide alpha-2,8-sialyltransferase 3): involved in, IDA PMID:9826427
- ERP44 (endoplasmic reticulum protein 44): involved in, IDA PMID:11847130
- ADAMTS13 (ADAM metallopeptidase with thrombospondin type 1 motif 13): involved in, NAS PMID:11557746
- ST8SIA6 (ST8 alpha-N-acetyl-neuraminide alpha-2,8-sialyltransferase 6): involved in, IEA; ISS PMID:11980897
- ST6GALNAC3 (ST6 N-acetylgalactosaminide alpha-2,6-sialyltransferase 3): involved in, IDA PMID:17123352

GO term: glycoprotein metabolic process
The chemical reactions and pathways involving glycoproteins, a protein that contains covalently bound glycose (i.e. monosaccharide) residues; the glycose occurs most commonly as oligosaccharide or fairly small polysaccharide but occasionally as monosaccharide.
Identifier: GO:0009100
Synonyms: glycoprotein metabolism
Parent terms: is a protein metabolic process; is a carbohydrate derivative metabolic process
Child terms with annotated genes: proteoglycan metabolic process (102); glycoprotein catabolic process (43); protein deglycosylation (17); glycoprotein biosynthetic process (266); elastin metabolic process (3)
